complex cortical dysplasia with other brain malformations 10
Xenopus laevis, Alliance of Genome Resources disease annotations

A complex cortical dysplasia with other brain malformations characterized by severely impaired global development associated with abnormalities on brain imaging, including lissencephaly, cortical dysplasia, subcortical heterotopia, and paucity of white matter that has material basis in homozygous or compound heterozygous mutation in the APC2 gene on chromosome 19p13.

Identifier: DOID:0061143
Synonyms: CDCBM10
Parent terms: is a autosomal recessive disease; is a complex cortical dysplasia with other brain malformations
Evidence codes: IEA electronic annotation

Associated genes (2):
- apc2.L (adenomatosis polyposis coli 2 L homeolog): implicated via orthology, IEA based on APC2 (Hsa)
- apc2.S (adenomatosis polyposis coli 2 S homeolog): implicated via orthology, IEA based on APC2 (Hsa)
